Organism: Homo sapiens
Source: Enrichr library PFOCR Pathways 2023
Set type: genes read from a pathway figure of a published paper
Resource: https://pfocr.wikipathways.org/

Genes (24):
- ALDOB (aldolase, fructose-bisphosphate B)
- HSD17B10 (hydroxysteroid 17-beta dehydrogenase 10)
- ALB (albumin)
- ACTA2 (actin alpha 2, smooth muscle)
- ALDOC (aldolase, fructose-bisphosphate C)
- ANPEP (alanyl aminopeptidase, membrane)
- ACTB (actin beta)
- PROM1 (prominin 1)
- LTF (lactotransferrin)
- AHCY (adenosylhomocysteinase)
- ANXA2 (annexin A2)
- CAT (catalase)
- F8A2 (coagulation factor VIII associated 2)
- BAK1 (BCL2 antagonist/killer 1)
- HSP90AB1 (heat shock protein 90 alpha family class B member 1)
- MAEA (macrophage erythroblast attacher, E3 ubiquitin ligase)
- MFGE8 (milk fat globule EGF and factor V/VIII domain containing)
- ESPN (espin)
- GAPDH-PS15
- KLHL27 (kelch like family member 27)
- F8A1 (coagulation factor VIII associated 1)
- ERMN (ermin)
- ACTG1 (actin gamma 1)
- GAPDH (glyceraldehyde-3-phosphate dehydrogenase)

Gene set: PMC3880284 F4
Study: PMC3880284
